Gene set: PMC4110175 F2
Species: Homo sapiens
Database: Enrichr library PFOCR Pathways 2023
Study: PMC4110175
Set type: genes read from a pathway figure of a published paper
Resource: https://pfocr.wikipathways.org/

Genes (9):
- TRA (T cell receptor alpha locus)
- INS2
- MAX (MYC associated transcriptional regulator X)
- GCK (glucokinase)
- NGF (nerve growth factor)
- EGFR (epidermal growth factor receptor)
- JUNB (JunB proto-oncogene, AP-1 transcription factor subunit)
- INS (insulin)
- MPI (mannose phosphate isomerase)
